# TFAP2C 20629094 CHIPSEQ MCF7 HUMAN

Organism: Homo sapiens
Source: ChEA3, literature ChIP-seq library
Content: genes bound by the factor in one published ChIP-seq study

Putative targets (1127):
SHB, ST3GAL2, CCNG2, MRRF, KCTD10, GALNT18, BBS4, VPS26C, S100A9, TMEM40, PRIM2, CAP2, EPB41L2, KLHL29, ABR, SIL1, LGR6, TNK1, IDH2, KCNK2, CSF3R, AKT2, RNASET2, ATXN1, NHSL3,
SPNS2, MAGI3, LYRM1, MLN, TBC1D8, PCP4, DCAF4, AMMECR1, MMP9, PTPRG, MYO18A, ZNF169, WFDC3, TMEM141, LRP1B, PSCA, RANBP2, TM4SF19, SLC25A45, PRKCA, IL34, PTPRVP, KDM8, ATXN7L1, UST,
ARHGEF37, WHRN, B4GALNT3, CATSPERG, CCDC60, ITGA6, DYNLRB1, KLHL30, TAOK3, CACNA2D2, OSR1, RGS6, NDUFA7, RADIL, SLC1A5, GNAS, REPIN1, ZFHX3, ANKRD33B, ABCC13, CAPN8, NAGK, LRRC20, ALDH3B2, PLCB4,
IGSF5, TRMT11, PEX14, COMT, BEGAIN, COMMD1, ZBED11, CANX, GDAP1L1, CHPT1, BIN1, PTPRU, PLS1, LRGUK, SNRNP70, FCHSD2, P4HA2, SHC1, CCDC47, FBXO34, GPRC5B, DEPTOR, LLGL2, ANKRD2, VANGL2,
TRIM62, CMIP, FSTL4, FKBP4, MIR548H4, TLE1, DNMT3B, ZNF609, MBP, NPAS3, GSK3B, KCNIP3, NRCAM, SPARC, SLC38A1, RAB12, MTARC1, SLC25A42, SERPINI1, DPT, CCDC33, ITPK1, NOXO1, POLE2, FER1L6,
UBE2G2, TNFAIP8, MTHFD2, OLFM1, HCG27, SARM1, ARSG, DOP1B, TBXAS1, AIMP2, TENT2, UBL3, SCARB1, FHIP1B, RRAS, LMAN1L, ESRP1, ZKSCAN1, PPARGC1B, ZNF233, MAST2, GPD1L, RIF1, KLK13, P2RY6,
GMPR, NTN1, FLOT1, WWOX, MYOF, AP2A2, CDC42BPB, SLC24A3, FAM169BP, FAM174B, RNF32, RCC1, THRB, HS3ST6, PARD6G, ZNF607, MICALL2, CDC25C, CMBL, FAM76A, UBE2H, IL4R, AP3D1, HHIPL1, ZHX1,
FRMD6, TMEM131L, GLT1D1, CADPS, MUC5B, NQO2, HM13, ZNF566, JUP, TXNDC5, ST8SIA6, CELF4, ZCCHC14, MN1, NECAP1, TTC39A, TSPAN15, TSPAN1, BCAR3, RAD50, SNX8, DNAJC17, PLCG1, CUX1, SCG5,
CALHM2, FAM107B, TMEM168, MCM6, ST3GAL4, ZNF764, ADAMTS17, PIP5K1A, ZNF718, LIMK2, DNAJC15, ANXA11, U2AF1L4, MRPL21, VASN, SNX31, MDH2, PRKCH, PTPRF, SERPINA9, PEBP4, VTRNA1-2, PITPNM2, DDR2, NOTCH2NLA,
SIDT1, SCNN1G, ARMC1, ACTN1, ESYT1, PAK2, PDE4D, RAP1GAP2, SQSTM1, CAPN15, MAL2, VASP, SS18L2, SMARCD2, HIVEP3, CAMK2D, NSUN6, IGSF3, MACROH2A1, RGS12, HSH2D, PPM1L, NOVA2, SH3BP5, KCNG4,
POU2F3, MLPH, CDK18, CNP, PODXL, CYP3A7, FGGY, MTRR, CAPNS1, SYT6, WSB2, TJAP1, ANKS1B, HSP90AA1, CDC42EP4, KCNJ12, LUC7L2, ASIC3, SDK2, ACOX3, TPPP, BIK, JAK1, PCYT2, ZNF462,
ZNF736, ADARB2, TENM4, IGF1R, ROPN1L, SLC39A14, CNDP1, SH3PXD2B, CAMK2G, ZSCAN25, DCAKD, TTC23L, GIPR, STIMATE, BCL11B, LNX1, RYBP, SLC26A9, HLA-L, CSNK1E, ATP6V1C2, ENDOU, DCLK1, KCNK3, SESN1,
ZNFX1, PC, KYNU, SLC41A3, TSPAN14, CKS2, ABHD17C, NR2F2, NACA4P, SLC6A6, CNNM4, ARPC2, ERGIC1, NR1H3, SLC19A2, LMAN2, SNX29, MZF1, CLMN, DAGLA, TKT, PLD1, LPCAT1, LRFN2, FMO4,
ZNF704, CASKIN2, ZZZ3, CAPZB, PPP5C, AMTN, NGFR, MTHFS, S100A1, PLAAT2, PARD3B, SERPINF1, NIPAL3, FGFR2, MTFR2, OSBPL1A, POU5F1, PRRX2, CALML5, SDC1, TNFRSF19, TP63, CYP19A1, CLINT1, FOXK1,
FOXJ3, ZMYND19, SMURF1, RAPGEF1, EML5, TM4SF4, SLC6A17, RDH16, SOX3, NCCRP1, TNS3, NCOR2, RIPOR3, PLEKHF2, USP13, SLC29A3, AIPL1, MTIF3, CEP290, NEURL1, SPDEF, MAP3K12, MYO9A, DEDD2, MKX,
DDX17, EIF4G3, ELAPOR1, MYCBP2, PRKCZ, SCGB1D2, MTHFD1, TACC2, TBC1D22A, ITGA3, ALK, TPM4, PPP1R14C, IGSF9, GPR84, TSPAN9, SEMA3F, SUV39H1, FRAT2, PCED1B, MYC, SLC16A5, PLPP3, SLC27A2, LPP,
HK2, TMEM105, BMAL1, NUP42, EFNA5, CT62, PHF2, TRIM52, RAB3GAP1, WDR90, SPRED2, ANOS1, CHD5, MAG, LRRC8E, NAB1, SULF2, SH2B2, GFOD2, SLC28A1, MOB3C, BFSP2, MCUB, CD14, ZNF302,
TBC1D14, MBTPS1, BCAS4, CIB2, ASNSD1, PROM2, DIDO1, ZAR1L, LAMA5, RASGEF1C, GJB5, N4BP3, PBK, RNF145, INPP4A, BAIAP2, SLC12A3, FERMT2, STYXL2, EEFSEC, LY86, ITGB2, CCDC88C, SLC60A1, CAMK1D,
FUT8, OSGIN1, KCNG3, LYPD3, ATG16L1, ZNF155, TNFRSF10B, CASS4, ZFPM1, CDH15, DSCR8, LMNA, NRK, LINC00111, PTPRS, SF3A3, HNRNPK, ZNF750, DNAJC5B, CYRIA, S100A8, MOCS1, MPRIP, RAB31, S100P,
MUCL3, GAB1, DRC10, LRRC8D, USH1G, EPS15L1, ETV7, CDKL3, CD55, CLDN4, KIAA1549, GGA2, GMEB2, EHBP1, CHSY1, MAPK9, PLEKHA7, OXSR1, ANKRD17, EMP2, SIPA1L3, DLG5, PPA1, HES5, DMRT1,
CEMIP, SMAD6, SHISA5, VSIG10, MAL, TGIF2, GUSBP1, TACC1, FREM2, CPNE3, KCNV1, TBC1D9, NEDD9, GLI4, HTR2A, PEDS1, CST3, BAALC, TRIM56, ALDOA, RPL22, GNAO1, PLXNA2, SPO11, CORO2A,
RPL13AP20, SYT12, CDC34, SH2D6, KCTD3, PPP2R5E, KREMEN1, ZC3H15, PALM3, PADI4, DRAM1, ST20, VGLL4, ATG9B, ZHX2, RALGDS, KCNK17, WDR83, MRPL15, BCL9L, TMPRSS4, KLF11, GFM2, KSR2, HS6ST1,
CALCR, PLEKHG3, NOTCH2, CDH3, TSLIG3B, NECTIN4, SH3BGR, CEP63, CDC42SE1, CA2, LIN7A, CCDC162P, TPRG1, MINDY4, OPA3, KEAP1, FGD5, RARG, SELENBP1, RREB1, TINAGL1, TEAD1, NIBAN2, PDE8B, COX6A1,
FBXL16, ADAMTSL3, TCF7L1, ZSWIM6, CMTM8, CYB561, CST9, FRAS1, SAE1, PKIB, PFDN1, ANKRD11, ZFYVE1, ANXA4, B3GNT2, PTTG1IP, RCSD1, SARNP, RPIA, EYA2, EEIG2, FOXP4, EYA1, STX10, KCNJ10,
FXYD3, FNDC5, SLC12A4, PVT1, INCENP, APOC3, KSR1, CD58, CNBD1, KRT3, TPRXL, TASP1, COL5A1, METRNL, HDAC7, RIPK4, STN1, OCIAD2, CABLES1, U2SURP, EFHD1, BGN, CDH4, DOK7, PKP2,
TPD52, NT5DC3, LGI3, SKI, SLC3A2, ELN, NACC2, MAGI1, NAA40, HS1BP3, PPP1R3G, RHOBTB2, SPTBN2, SAR1B, KIF23, KYAT1, IL26, PMEPA1, ALG10, LETMD1, RASA3, GALNT6, IP6K3, CACNG2, PIK3C2B,
ARHGAP17, SLC6A3, PTPRN2, SVIL, RILPL1, BAIAP2L1, CTNND2, FUBP1, UBE2E1, NCOA7, CRABP2, MTUS1, MYO5C, WFS1, BCAR1, MACROD1, RGS3, FRMD3, DIP2C, WNT2B, CA1, NUAK1, FAM171B, UBTD1, ACSF3,
HSD17B12, GNPTG, BRI3, AGPAT2, RUNX1, GSE1, ELAVL1, ADAP1, PXYLP1, NANOS3, NCKAP5L, HEXA, ELF3, EPB41L4B, PRR15L, PLEKHA6, IGSF8, TNK2, CLSTN1, RAB26, INF2, VOPP1, ERCC1, ISG20, ASCC1,
GDPD5, OSGIN2, ZNF331, HOMER2, ADGRG6, ORAI3, SYTL2, GREB1L, SH3RF3, EPHB4, CLEC7A, DNASE1L2, C1GALT1, GOLGA2P5, DYNLT2B, ATP2A3, AXIN1, RAB19, AMZ1, RCAN3, NFIB, NCK2, CEP170B, MORF4L1, EVA1A,
TRAF3, SYN3, STARD10, GSTP1, IRF2BP2, UTRN, TNFRSF1A, ZBTB4, NR3C1, CNOT3, PAQR5, CDSN, ST8SIA1, FGFR4, ZNF444, GSTA5, EXOC6, DUSP8, RAI1, SNED1, MEF2D, ASB4, MLYCD, HK1, ZDHHC20,
MYO1E, CTDSPL, GDF6, ANGPT4, TPD52L1, SEMA3C, NPR3, PTK7, AZI2, KRT7, PDE11A, SLC35A1, SESTD1, CYS1, BTC, JPX, B3GNT6, ZNF710, BICD2, SMAD3, VAV2, ZYX, KCND3, ADCY5, SLC13A4,
RHOD, IGFN1, MARK2, IL20, REEP4, ICOSLG, RAD52, MAST4, MED15, ASB2, UNC45A, CDH22, RGL1, SLC15A3, DAPK2, KLHL40, RABEP1, KIAA1958, PMS2P11, RAB11FIP3, CRAMP1, GNG7, ZBTB8A, RAP1GAP, KRT23,
DAG1, ADGRB2, RPRD2, HSPA5, MCF2L, PLEKHA8P1, CLEC1A, CCSER2, GRAMD2B, FBXO46, PRLR, ARK2C, LMBR1, C2CD2, ACTN4, GAL3ST2, AGAP1, RPTOR, NTRK2, DAB2IP, NOS1AP, ESRP2, RARA, PEPD, FGF12,
RNF43, TMEM164, ITGB4, GNA14, SLC7A8, ABTB3, SLC9A8, NUP107, ABTB2, HDHD3, OBSL1, INPP5A, DOCK10, FAM186B, SEMA3B, ABCC3, SULF1, PRDM16, TNFSF8, IFT20, CHEK2, WNK2, CDC42BPG, AGAP3, BTBD16,
TAFA5, LRATD2, TBC1D10A, DSP, KCNE2, SGCA, NCKAP5, FNDC3B, RET, MANBA, TRIM9, SYNJ2, ODC1, HOMEZ, CAMP, PLAU, EPS8, ATP6V0D1, PI4KB, ATF7, LHX4, TSC22D3, STON1-GTF2A1L, TYSND1, EEIG1,
DENND4A, CST6, GSR, QSOX2, CBY3, RAB8B, TNIP2, COL18A1, SPOP, RDH13, STX1A, ITPKB, HS6ST3, ATP1A1, YEATS2, LMO7, CLIC4, FBP1, BAG3, DGKZ, MACROD2, HPCAL1, CLDN12, PIEZO1, FLNB,
ETV3, SH3GL1, CPNE4, ATP8B1, TDRKH, TIAM1, SCARA5, CERK, PCSK2, RAB15, BRINP2, UPK2, SLC22A11, IRAK2, MFSD6, CTSZ, RFTN1, IL6R, CSMD3, C2CD2L, EEPD1, CDK19, TAF13, BCAN, GRAMD1B,
ESYT2, CCDC88B, SLC22A4, ZNRF1, SHANK2, FZR1, RARB, KALRN, BACE2, CORO1C, TUBB3, PPFIBP2, KMO, SPAG17, NME7, LTBP2, IL17REL, WDR91, KIAA1217, FASN, RASSF4, PLXNA3, EEF1D, POGZ, IL24,
GABPB1, DCAF11, TSNARE1, TSPAN5, OTUB1, ARID4B, SHISA9, DAPK3, DISP3, PHLDB2, SP7, HIP1, TNFRSF10D, TMEM63B, KCNMA1, CBX4, GFOD1, SET, LY6D, KRTCAP2, SLC13A2, ST6GAL1, RASL12, KCNMB1, SIN3A,
PRKAG2, STX4, MIOS, TFAP4, SERINC5, ENSA, BCL3, CIB3, ERRFI1, LMX1B, ADCY9, CSRP1, SEC24D, TECR, SACK1A, IDH1, PALM2AKAP2, MKNK2, SLC66A3, LHFPL2, CHST3, CD9, PLCXD3, CARM1, MPV17,
SACK1F, OC90, GTF2IRD1, TBC1D16, SS18L1, ATP9A, IGFBP5, GNB1, PPP1R16A, CENPS, HNF4A, IGFL4, NCOA1, CA14, IFRD1, AMIGO2, CCDC146, NPW, XYLT1, ANKHD1, FHL2, GRK2, PPP1R12C, BCOR, MCCC1,
ZNF831, GPRC5A, DGAT2, PAK4, ZNF335, DBN1, STRN4, HIBCH, EPHA6, RXRA, GSDME, MAN1B1, ACSBG1, GREB1, DAPP1, IL27, ESR1, TMEM229B, LPIN1, COPG1, PRKCE, KLF3, COL26A1, CELSR2, LYPD6B,
GSG1L, AGO2, ATG7, YTHDF1, SLC35F3, SUSD6, DGKA, RAB11FIP4, HAPLN2, TXNRD1, STX1B, FRS2, ASAP3, STOM, DNM2, IGSF11, ZNF804B, CHST6, TMEM131, PSD4, ASAP1, ELOVL5, SRGAP1, SRMS, SNX5,
RHPN2, ERI3, NAV1, MCRS1, RBMXL1, DCHS1, BHLHE40, GAS7, CSTF3, ADIPOQ, AFAP1, CD81, SYT2, NCOA3, LRRC8A, NAALADL2, BRWD1, UBE2QL1, DNMT1, TMC1, CDYL2, NSMCE2, S100A16, FPGS, AUTS2,
MCC, ANO7, TRIO, DBNDD1, LRRFIP1, OVOL2, RNF25, SPSB1, CDH12, CHD3, MRPS27, GALNT7, GRAMD1A, SSBP3, FOXA1, SLC25A21, FURIN, RNF139, AHRR, NEURL1B, TTC8, KLHL11, CDH24, CRISPLD2, MICU2,
EFCC1, SLC20A1
